rno00860 Porphyrin and chlorophyll metabolism
Rattus norvegicus, miEAA, miRWalk Pathways mature

microRNAs (5):
rno-let-7a-5p, rno-let-7d-5p, rno-let-7e, rno-let-7e-5p, rno-miR-494-3p
